Organism: Mus musculus
Source: Enrichr library Allen Brain Atlas
Set type: genes expressed above or below the brain average in a brain structure
Resource: http://www.brain-map.org/

Up-regulated or higher (301):
Sdc2, Blcap, Tac2, Prlr, Adcy5, Cop1, Scml4, Hmgxb3, Ankrd1, Spock3, Usp29, Pgrmc1, Calcr, Loxl2, Wdr6, Cd209a, Tmem215, Sytl4, Tmem35a, Sesn2, Apln, Nrsn2, Pigs, Phf5a, Il20,
LOC728392, Pdgfra, Pnma8b, Crocc, Dock2, Esr2, Rbbp9, KIAA2022, Syce1, Magel2, Mef2a, Ppm1m, Rps2, Grb10, Trpc4, Musk, Aamp, Hoxb8, Crls1, Oprd1, Magohb, Pcdh18, Ebf2, Sesn3, Slc12a1,
Arhgap36, Dsg4, Nr2f1, Pnoc, Il36a, Ly6h, Nipal3, Npb, Inpp4b, Gpr22, Ddx39b, Glg1, Dock6, Gdpd2, Pla2g4f, Tial1, Grik1, Ca9, Ugt2b5, Map3k1, C19ORF57, Rhbdd2, Zbtb7b, Esr1, Mefv,
Msln, Crim1, Rps3, Sec31b, Gad1, Ptpro, Rwdd2a, Gpc3, Apobec4, Snx31, Tifa, Fstl5, Dbr1, Ring1, C12ORF10, Hnrnph3, Ets2, Rev3l, Slc9a3, Avp, Drd1, Rtl5, Gad2, Sgcg, Tmem86a,
Pex7, Trh, Fxyd6, Rbm27, Fyb2, Spg21, Adgrg1, C22ORF23, Pak3, Cdk18, Epm2aip1, Tnfsf13, Cartpt, Mest, Rarres2, Col2a1, Fubp1, Timp2, Rps21, Eef1b2, Ezr, Hap1, Tsn, Colec11, Rgs9,
Camk2d, Gpx1, Mttp, Gabrb1, Crh, Hoxa10, Gap43, Zdbf2, Arl6, Or51a7, Syt6, Tlr9, Ngb, Pcdh11x, Erbb4, Gpx6, Xpo1, Ndn, Vamp2, Esyt3, Fmo5, Or4k5, Pdzrn4, Ceacam20, Calb1,
Ripk3, Hes5, Phka1, Prkg1, Sec61a2, Dock10, Fbxo10, Adamts18, Wnt16, Oxt, Aqp2, Baiap3, Crhr2, Zc3h12d, Spcs2, Usp11, Pcsk1n, Ptpn5, Syt10, Trim55, Mesd, Zmym6, Gabrq, Pdyn, Ap4m1,
Galnt5, Crb1, Casd1, C11ORF94, Gpr83, Tex22, Coq8b, Tmem179, Gabrg3, Zfp667, Ecel1, Efna5, RNASET2, Ddah1, Otof, Xpr1, Exosc6, Ikzf2, Spint2, Zcchc12, Fbxo22, Thbs3, Sgsm1, LOC101929327, Pcdhgc3,
Slc32a1, Zmym3, Txndc2, Rgs2, Ergic2, Slc40a1, Col25a1, Ttc21a, C1ORF192, Adora2a, KIAA2018, Gpx3, Cadm1, Isyna1, Sh3gl3, Tyrp1, Rcn1, Mrpl41, P3h3, Txndc5, Trp53bp1, Plagl1, Rps6ka2, Pdilt, Ccdc6,
Ascl1, Lypd1, Ankrd45, Bcl11b, Nrp2, Ucn3, Dlx6, Wsb1, Cadps2, Alk, C6ORF201, Gpr88, Ric8b, Map3k15, Enkur, Unc5d, Rbbp6, Zmym5, Arvcf, Hsbp1, Gpr17, Cpne2, Peg10, Sox4, Kazn,
Tbc1d10c, Gabrg1, Rgs20, Cd200, S1pr3, Nnat, Greb1, Slc7a6, Gpr101, Nts, Fam53a, Tro, Myo1a, Nadsyn1, Pcdh17, Scn5a, Taf15, Nenf, Gal, N4bp2, Galr1, Tfap2e, Rgs17, Ca13, Morn1,
Hydin, Adcy6, Whrn, Lrrc36, Moxd1, Gnai2, Parp8, Il1rl2, Cdh4, Pcdh8, Itm2c, Hdac7, Atxn10, Ssbp4, Wfs1, Arl10, Rxfp3, Bex4, Awat2, Cdkn2c, Ar, Nphp1, Dlk1, Brd1, Got1l1,
Npl

Down-regulated or lower (300):
Abca5, Abcd4, Abhd16b, Abhd6, Abraxas1, Adam18, Adam2, Agtpbp1, Akt1s1, Alg1, Ambn, Anapc13, Angpt2, Ankrd12, Aoc2, Apba1, Aplnr, Arhgef37, Arl6ip4, Armcx3, Arrdc2, Arsa, Asb6, Atp6v1g1, Azin1,
B3galnt2, B3gat3, Barhl1, Bcl2l12, Best2, Bfar, Bhmt, Blzf1, Bmp5, Brsk2, C10ORF11, C12ORF42, C16ORF59, C17ORF67, C18ORF54, C2ORF76, C5ar1, Cacng7, Cd164l2, Cd177, Chchd1, Cklf, Clec12b, Clybl, Cmtm3,
Cog6, Coq6, Coq9, Cox10, Cox11, Cpeb1, Cpn2, Cstf1, Cyp39a1, Dars1, Ddx56, Ddx59, Dnajc1, Dnd1, Dock3, Dram2, Drg2, Ehmt2, Eif2b4, Emilin2, Eml4, Erbb2, Fam234a, Farsa, Fbxl15,
Fbxo40, Fmo4, Fmr1, Foxi1, Foxo4, Frrs1, Fsd1l, Fundc1, Fzd9, G6pc2, Gab3, Gal3st4, Gale, Gas1, Gfral, Gja8, Glb1, Gle1, Glrx, Glrx5, Gnaz, Gnptab, Gpr18, Grsf1, Gtf2h4,
Gucy1a2, Gsr, H2bc7, Hax1, Hebp2, Hemk2, Herpud2, Hoxc4, Idi1, Ikbkb, Il11ra1, Impa2, Jam2, Kank4, Kcnu1, Kdm2b, KIAA0196, KIAA0586, KIAA0825, Kif13b, Klc2, Kpna1, Krt73, Lman2, LOC102723903,
Loxl1, Lpar3, Lrig2, Lrit1, Lrrc14b, Lrrcc1, Lrriq3, Lrrn4cl, Mafg, Manba, Mapk13, Marchf2, Mcm9, Meltf, Meox1, Mep1a, Mepe, Mettl15, Mex3a, Mindy3, Mlx, Mlxipl, Mreg, Mrpl11, Mrpl32,
Mrpl47, Mrps25, Mtch2, Mtf1, Naa20, Ndufb2, Nfkbie, Nkpd1, Nlrp10, Nlrp2, Nlrp4e, Nod2, Nop53, Nr1d1, Nr1h2, Nr1i3, Ntng2, Nup54, Or13d1, Or1j1, Osgepl1, P4ha3, Pacsin3, Pam16, Patj,
Pcdhb16, Pdhx, Peds1, Pef1, Phpt1, Pinx1, Pipox, Pla2g2d, Pla2g4b, Plaat3, Plin5, Pno1, Polh, Rpa2, Polrmt, Pparg, Ppil3, Ppm1b, Prelid3b, Psmb3, Pgf, PTPN20B, Rabep2, Rara, Rbl2,
Pan2, Rhoh, Rhoj, Rigi, Rims1, Rpa1, Rpusd3, Runx1, Rusc2, Ruvbl1, Saa1, Sack1h, Samd15, Sclt1, Scnn1b, Scrt1, Sdhaf3, Sec23a, Sfrp1, Shox2, Siglece, Sirt3, Sirt6, Slc10a6, Slc20a1,
Slc22a16, Slc25a20, Slc25a46, Slc25a5, Slc30a3, SLC35E2B, Slc38a9, Slc6a8, Slco4a1, Slu7, Smg6, Snap23, Snx12, Snx5, Socs4, Sox15, Spata20, Spred2, Srsf11, Ssu72, St3gal3, Stat1, Stk3, Sucnr1, Suds3,
Szt2, Tada1, Taf13, Tanc1, Tarm1, Tas1r2, Tbc1d2b, Tex28, Thap1, Thumpd2, Tmem135, Tmem139, Tmem184c, Tmem208, Tmem221, Tmem87a, Tmem9b, Tmprss4, Tnk1, Tnn, Traf3ip3, Trdn, Trim29, Trim37, Trmt9b,
Tsc22d2, Tsc22d4, Tsen54, Ttbk1, Tubd1, Ubl4a, Uggt2, Usp16, Usp51, Utp14a, Utp3, Vps18, Wnt1, Wwp1, Ythdf1, Zbtb42, Zfp382, Zfp69, Zfp691, Zg16, ZNF175, ZNF438, ZNF471, ZNF585A, Zyx

Gene set: Bed nuclei of the stria terminalis, posterior division
